Organism: Mus musculus
Source: Alliance of Genome Resources disease annotations
Evidence codes: IEA electronic annotation

Associated genes (302):
- Abcb11: implicated via orthology, IEA based on ABCB11 (Hsa)
- Abcb4: implicated via orthology, IEA based on ABCB4 (Hsa)
- Ace: implicated via orthology, IEA based on ACE (Hsa) | marker via orthology, IEA based on ACE (Hsa), Ace (Rno); IEA based on Ace (Rno)
- Ace2: marker via orthology, IEA based on Ace2 (Rno)
- Acta2: marker via orthology, IEA based on Acta2 (Rno)
- Acvr2a: marker via orthology, IEA based on Acvr2a (Rno)
- Adamts13: marker via orthology, IEA based on ADAMTS13 (Hsa)
- Adar: implicated via orthology, IEA based on ADAR (Hsa)
- Adipoq: marker via orthology, IEA based on ADIPOQ (Hsa)
- Adm: marker via orthology, IEA based on Adm (Rno)
- Adrb1: marker via orthology, IEA based on Adrb1 (Rno)
- Adrb2: marker via orthology, IEA based on Adrb2 (Rno)
- Adrb3: marker via orthology, IEA based on Adrb3 (Rno)
- Afp: marker via orthology, IEA based on Afp (Rno)
- Ager: implicated via orthology, IEA based on Ager (Rno) | marker via orthology, IEA based on AGER (Hsa)
- Agt: marker via orthology, IEA based on Agt (Rno)
- AI182371: implicated via orthology, IEA based on C5 (Hsa)
- Akap12: marker via orthology, IEA based on Akap12 (Rno)
- Alad: marker via orthology, IEA based on ALAD (Hsa), Alad (Rno)
- Alb: marker via orthology, IEA based on ALB (Hsa); IEA based on Alb (Rno)
- Angpt1: marker via orthology, IEA based on Angpt1 (Rno)
- Angpt2: marker via orthology, IEA based on Angpt2 (Rno)
- Anp32a: implicated via orthology, IEA based on ANP32A (Hsa)
- Anxa1: marker via orthology, IEA based on Anxa1 (Rno)
- Apoa1: implicated via orthology, IEA based on Apoa1 (Rno) | marker via orthology, IEA based on APOA1 (Hsa)
- Arg1: marker via orthology, IEA based on Arg1 (Rno)
- Arg2: marker via orthology, IEA based on Arg2 (Rno)
- Arrb2: marker via orthology, IEA based on ARRB2 (Hsa), Arrb2 (Rno)
- Ass1: marker via orthology, IEA based on Ass1 (Rno)
- Axin1: marker via orthology, IEA based on AXIN1 (Hsa)
- Azgp1: marker via orthology, IEA based on AZGP1 (Hsa), Azgp1 (Rno)
- Azin1: implicated via orthology, IEA based on AZIN1 (Hsa)
- B2m: marker via orthology, IEA based on B2m (Rno)
- Bak1: marker via orthology, IEA based on Bak1 (Rno)
- Bcl2: marker via orthology, IEA based on Bcl2 (Rno)
- Becn1 (beclin 1, autophagy related): marker via orthology, IEA based on BECN1 (Hsa)
- Birc5: marker via orthology, IEA based on Birc5 (Rno)
- Bmp4: marker via orthology, IEA based on Bmp4 (Rno)
- Casp12: marker via orthology, IEA based on Casp12 (Rno)
- Ccl12: implicated via orthology, IEA based on CCL2 (Hsa)
- Ccl2: implicated via orthology, IEA based on CCL2 (Hsa) | marker via orthology, IEA based on Ccl2 (Rno)
- Ccl5: implicated via orthology, IEA based on CCL5 (Hsa)
- Ccl7: marker via orthology, IEA based on Ccl7 (Rno)
- Ccn2: marker via orthology, IEA based on Ccn2 (Rno) | implicated via orthology, IEA based on Ccn2 (Rno)
- Ccn4: marker via orthology, IEA based on Ccn4 (Rno)
- Ccnd2: marker via orthology, IEA based on CCND2 (Hsa)
- Ccr1: marker via orthology, IEA based on CCR1 (Hsa)
- Ccr1l1: marker via orthology, IEA based on CCR1 (Hsa)
- Cd163: marker via orthology, IEA based on CD163 (Hsa)
- Cd36: marker via orthology, IEA based on CD36 (Hsa)
- Cd38: marker via orthology, IEA based on Cd38 (Rno)
- Cdh1: marker via orthology, IEA based on Cdh1 (Rno)
- Cdk2: marker via orthology, IEA based on Cdk2 (Rno)
- Cdk4: marker via orthology, IEA based on Cdk4 (Rno)
- Cenpc1: implicated via orthology, IEA based on CENPC (Hsa)
- Cldn1: marker via orthology, IEA based on CLDN1 (Hsa), Cldn1 (Rno)
- Col1a1: marker via orthology, IEA based on Col1a1 (Rno)
- Col1a2: marker via orthology, IEA based on Col1a2 (Rno)
- Col6a2: marker via orthology, IEA based on Col6a2 (Rno)
- Cpeb1: marker via orthology, IEA based on CPEB1 (Hsa)
- Cpeb4: marker via orthology, IEA based on CPEB4 (Hsa)
- Cps1: marker via orthology, IEA based on Cps1 (Rno)
- Creb1: implicated via orthology, IEA based on Creb1 (Rno)
- Crp: marker via orthology, IEA based on CRP (Hsa), Crp (Rno)
- Csf1r: marker via orthology, IEA based on CSF1R (Hsa)
- Ctla4: implicated via orthology, IEA based on CTLA4 (Hsa)
- Cxcl10: marker via orthology, IEA based on CXCL10 (Hsa)
- Cygb: implicated via orthology, IEA based on Cygb (Rno)
- Cyp3a13: marker via orthology, IEA based on Cyp3a9 (Rno)
- Cyp7a1: implicated via orthology, IEA based on Cyp7a1 (Rno)
- Dag1 (dystroglycan 1): marker via orthology, IEA based on Dag1 (Rno)
- Dbh: marker via orthology, IEA based on Dbh (Rno)
- Ddc: marker via orthology, IEA based on Ddc (Rno)
- Dnmt1: marker via orthology, IEA based on Dnmt1 (Rno)
- Drd4: implicated via orthology, IEA based on DRD4 (Hsa)
- Ece1: marker via orthology, IEA based on Ece1 (Rno)
- Edn1: marker via orthology, IEA based on Edn1 (Rno)
- Egfr: marker via orthology, IEA based on EGFR (Hsa)
- Egr1 (early growth response 1): marker via orthology, IEA based on Egr1 (Rno)
- Eln (elastin): marker via orthology, IEA based on Eln (Rno)
- Enpp2: marker via orthology, IEA based on Enpp2 (Rno)
- Entpd2: marker via orthology, IEA based on ENTPD2 (Hsa), Entpd2 (Rno)
- F2: marker via orthology, IEA based on F2 (Hsa)
- F3: marker via orthology, IEA based on F3 (Hsa) | implicated via orthology, IEA based on F3 (Rno)
- F5: implicated via orthology, IEA based on F5 (Hsa) | marker via orthology, IEA based on F5 (Rno); IEA based on F5 (Hsa)
- Fah: implicated via orthology, IEA based on Fah (Rno)
- Fas: marker via orthology, IEA based on Fas (Rno)
- Fbn1: marker via orthology, IEA based on Fbn1 (Rno)
- Fgfr1: implicated via orthology, IEA based on Fgfr1 (Rno)
- Fgfr4: implicated via orthology, IEA based on FGFR4 (Hsa)
- Fgg (fibrinogen gamma chain): marker via orthology, IEA based on Fgg (Rno)
- Flt1: marker via orthology, IEA based on Flt1 (Rno)
- Fn1 (fibronectin 1): implicated via orthology, IEA based on Fn1 (Rno)
- Focad: implicated via orthology, IEA based on focad (Dre)
- Foxo1: marker via orthology, IEA based on Foxo1 (Rno)
- Fubp1: marker via orthology, IEA based on FUBP1 (Hsa)
- Gch1: marker via orthology, IEA based on Gch1 (Rno)
- Gclc: implicated via orthology, IEA based on Gclc (Rno)
- Gdf1: marker via orthology, IEA based on GDF1 (Hsa)
- Gfap: marker via orthology, IEA based on Gfap (Rno)
- Ggt1: marker via orthology, IEA based on GGT1 (Hsa)
- Ghr: marker via orthology, IEA based on Ghr (Rno)
- Gli3: marker via orthology, IEA based on GLI3 (Hsa)
- Glul: marker via orthology, IEA based on GLUL (Hsa)
- Golm1: marker via orthology, IEA based on GOLM1 (Hsa)
- Gp1ba: marker via orthology, IEA based on GP1BA (Hsa)
- Gpc3: marker via orthology, IEA based on GPC3 (Hsa)
- Gpt: marker via orthology, IEA based on GPT (Hsa); IEA based on Gpt (Rno)
- Grk2: marker via orthology, IEA based on GRK2 (Hsa), Grk2 (Rno)
- Gsn: marker via orthology, IEA based on Gsn (Rno)
- Gsta4: implicated via orthology, IEA based on Gsta4 (Rno)
- Gstm1: implicated via orthology, IEA based on GSTM1 (Hsa) | marker via orthology, IEA based on Gstm1 (Rno)
- Gstm2: implicated via orthology, IEA based on GSTM1 (Hsa)
- Gstm3: implicated via orthology, IEA based on GSTM1 (Hsa)
- Gstm6: implicated via orthology, IEA based on GSTM1 (Hsa)
- Gstt1: implicated via orthology, IEA based on GSTT1 (Hsa)
- H2-Aa: implicated via orthology, IEA based on HLA-DQA1 (Hsa)
- H2-Ab1: implicated via orthology, IEA based on HLA-DQB1 (Hsa)
- H2-Eb1: implicated via orthology, IEA based on HLA-DRB1 (Hsa)
- H2-Eb2: implicated via orthology, IEA based on HLA-DRB1 (Hsa)
- Hc: implicated via orthology, IEA based on C5 (Hsa)
- Hfe: implicated via orthology, IEA based on HFE (Hsa)
- Hmox1: implicated via orthology, IEA based on Hmox1 (Rno)
- Hnf4a: marker via orthology, IEA based on HNF4A (Hsa)
- Hp: marker via orthology, IEA based on HP (Hsa), Hp (Rno)
- Hras: marker via orthology, IEA based on HRAS (Hsa)
- Htr2b (5-hydroxytryptamine (serotonin) receptor 2B): marker via orthology, IEA based on Htr2b (Rno)
- Icam1: implicated via orthology, IEA based on ICAM1 (Hsa) | marker via orthology, IEA based on Icam1 (Rno)
- Idua: marker via orthology, IEA based on Idua (Rno)
- Ifna1: implicated via orthology, IEA based on IFNA2 (Hsa)
- Ifna11: implicated via orthology, IEA based on IFNA2 (Hsa)
- Ifna12: implicated via orthology, IEA based on IFNA2 (Hsa)
- Ifna13: implicated via orthology, IEA based on IFNA2 (Hsa)
- Ifna14 (interferon alpha 14): implicated via orthology, IEA based on IFNA2 (Hsa)
- Ifna15: implicated via orthology, IEA based on IFNA2 (Hsa)
- Ifna16: implicated via orthology, IEA based on IFNA2 (Hsa)
- Ifna2: implicated via orthology, IEA based on IFNA2 (Hsa)
- Ifna4: implicated via orthology, IEA based on IFNA2 (Hsa)
- Ifna5: implicated via orthology, IEA based on IFNA2 (Hsa)
- Ifna6 (interferon alpha 6): implicated via orthology, IEA based on IFNA2 (Hsa)
- Ifna7: implicated via orthology, IEA based on IFNA2 (Hsa)
- Ifna9: implicated via orthology, IEA based on IFNA2 (Hsa)
- Ifnab: implicated via orthology, IEA based on IFNA2 (Hsa)
- Ifng (interferon gamma): implicated via orthology, IEA based on IFNG (Hsa)
- Ifnl2: implicated via orthology, IEA based on IFNL3 (Hsa)
- Ifnl3: implicated via orthology, IEA based on IFNL3 (Hsa)
- Igf1 (insulin-like growth factor 1): marker via orthology, IEA based on Igf1 (Rno) | implicated via orthology, IEA based on IGF1 (Hsa), Igf1 (Rno)
- Igf1r: implicated via orthology, IEA based on IGF1R (Hsa) | marker via orthology, IEA based on Igf1r (Rno)
- Igf2 (insulin-like growth factor 2): marker via orthology, IEA based on IGF2 (Hsa)
- Igfbp7: marker via orthology, IEA based on Igfbp7 (Rno)
- Il10: implicated via orthology, IEA based on IL10 (Hsa); IEA based on IL10 (Hsa), Il10 (Rno)
- Il17a: marker via orthology, IEA based on Il17a (Rno)
- Il17f (interleukin 17F): marker via orthology, IEA based on Il17f (Rno)
- Il17ra: marker via orthology, IEA based on Il17ra (Rno)
- Il17rc: marker via orthology, IEA based on Il17rc (Rno)
- Il18: marker via orthology, IEA based on IL18 (Hsa)
- Il18bp: marker via orthology, IEA based on IL18BP (Hsa)
- Il1b: marker via orthology, IEA based on Il1b (Rno)
- Il2: marker via orthology, IEA based on Il2 (Rno)
- Il21: marker via orthology, IEA based on IL21 (Hsa)
- Il27: marker via orthology, IEA based on IL27 (Hsa)
- Il33: marker via orthology, IEA based on IL33 (Hsa)
- Il6: marker via orthology, IEA based on Il6 (Rno)
- Irf5: marker via orthology, IEA based on IRF5 (Hsa)
- Itgb3: implicated via orthology, IEA based on ITGB3 (Hsa)
- Itgb6: implicated via orthology, IEA based on Itgb6 (Rno) | marker via orthology, IEA based on ITGB6 (Hsa)
- Itih4: marker via orthology, IEA based on ITIH4 (Hsa)
- Jak2: marker via orthology, IEA based on JAK2 (Hsa), Jak2 (Rno); IEA based on Jak2 (Rno)
- Kcnn4 (potassium intermediate/small conductance calcium-activated channel, subfamily N, member 4): marker via orthology, IEA based on Kcnn4 (Rno)
- Kdr: marker via orthology, IEA based on KDR (Hsa)
- Kir3dl1: implicated via orthology, IEA based on KIR3DS1 (Hsa)
- Kir3dl2: implicated via orthology, IEA based on KIR3DS1 (Hsa)
- Klkb1 (kallikrein B, plasma 1): marker via orthology, IEA based on Klkb1 (Rno)
- Krt18: marker via orthology, IEA based on KRT18 (Hsa); IEA based on Krt18 (Rno) | implicated via orthology, IEA based on KRT18 (Hsa)
- Krt8: implicated via orthology, IEA based on KRT8 (Hsa)
- Lbp: marker via orthology, IEA based on Lbp (Rno); IEA based on LBP (Hsa)
- Lep: implicated via orthology, IEA based on Lep (Rno)
- Lepr: marker via orthology, IEA based on Lepr (Rno)
- Lgals3: marker via orthology, IEA based on LGALS3 (Hsa), Lgals3 (Rno)
- Lpcat1: marker via orthology, IEA based on Lpcat1 (Rno)
- Lpcat2: marker via orthology, IEA based on Lpcat2 (Rno)
- Map1lc3a: marker via orthology, IEA based on MAP1LC3A (Hsa)
- Mapk1 (mitogen-activated protein kinase 1): marker via orthology, IEA based on Mapk1 (Rno)
- Mapk3: marker via orthology, IEA based on Mapk3 (Rno)
- Mas1: marker via orthology, IEA based on Mas1 (Rno)
- Mbl2: implicated via orthology, IEA based on MBL2 (Hsa)
- Met: marker via orthology, IEA based on Met (Rno)
- Mfn2: marker via orthology, IEA based on Mfn2 (Rno)
- Mif: marker via orthology, IEA based on Mif (Rno)
- Mir122: marker via orthology, IEA based on MIR122 (Hsa)
- Mir126a (microRNA 126a): marker via orthology, IEA based on MIR126 (Hsa)
- Mir145a: marker via orthology, IEA based on MIR145 (Hsa)
- Mir146: marker via orthology, IEA based on MIR146A (Hsa)
- Mir152: marker via orthology, IEA based on MIR152 (Hsa)
- Mir155: marker via orthology, IEA based on MIR155 (Hsa)
- Mir193a: marker via orthology, IEA based on MIR193A (Hsa)
- Mir223 (microRNA 223): marker via orthology, IEA based on MIR223 (Hsa)
- Mir30a: marker via orthology, IEA based on MIR30A (Hsa)
- Mmp13: implicated via orthology, IEA based on Mmp13 (Rno)
- Mmp1a (matrix metallopeptidase 1a (interstitial collagenase)): marker via orthology, IEA based on Mmp1 (Rno) | implicated via orthology, IEA based on Mmp1 (Rno)
- Mmp2: marker via orthology, IEA based on Mmp2 (Rno)
- Mmp3: marker via orthology, IEA based on Mmp3 (Rno)
- Mpo: implicated via orthology, IEA based on MPO (Hsa)
- mt-Cytb: marker via orthology, IEA based on Mt-cyb (Rno)
- Mthfr: implicated via orthology, IEA based on MTHFR (Hsa)
- Mtor: marker via orthology, IEA based on Mtor (Rno)
- Muc2: marker via orthology, IEA based on Muc2 (Rno)
- Myc: marker via orthology, IEA based on MYC (Hsa)
- Nfe2l2: implicated via orthology, IEA based on Nfe2l2 (Rno)
- Nos2: marker via orthology, IEA based on Nos2 (Rno)
- Nos3: implicated via orthology, IEA based on Nos3 (Rno)
- Nppb: marker via orthology, IEA based on NPPB (Hsa)
- Nqo1: implicated via orthology, IEA based on Nqo1 (Rno)
- Nr1h4: marker via orthology, IEA based on Nr1h4 (Rno)
- Ogg1: marker via orthology, IEA based on Ogg1 (Rno)
- Otc (ornithine transcarbamylase): marker via orthology, IEA based on Otc (Rno)
- Parp1: marker via orthology, IEA based on PARP1 (Hsa)
- Pdcd10: marker via orthology, IEA based on PDCD10 (Hsa)
- Pdgfb: marker via orthology, IEA based on Pdgfb (Rno)
- Pdgfd: marker via orthology, IEA based on Pdgfd (Rno)
- Pdgfra: implicated via orthology, IEA based on Pdgfra (Rno)
- Pdgfrb: implicated via orthology, IEA based on Pdgfrb (Rno)
- Pdia3: marker via orthology, IEA based on Pdia3 (Rno); IEA based on PDIA3 (Hsa)
- Pdxk: marker via orthology, IEA based on Pdxk (Rno)
- Pecam1: marker via orthology, IEA based on PECAM1 (Hsa)
- Pgf: marker via orthology, IEA based on PGF (Hsa); IEA based on Pgf (Rno)
- Phkg2: implicated via orthology, IEA based on PHKG2 (Hsa)
- Pik3cg: implicated via orthology, IEA based on Pik3cg (Rno)
- Pkhd1: implicated via orthology, IEA based on PKHD1 (Hsa)
- Pla2g4a: marker via orthology, IEA based on Pla2g4a (Rno)
- Plat: implicated via orthology, IEA based on Plat (Rno)
- Plau: marker via orthology, IEA based on Plau (Rno) | implicated via orthology, IEA based on PLAU (Hsa), Plau (Rno)
- Plaur: marker via orthology, IEA based on PLAUR (Hsa)
- Pnpla3: implicated via orthology, IEA based on PNPLA3 (Hsa)
- Pparg: implicated via orthology, IEA based on Pparg (Rno)
- Prkn: marker via orthology, IEA based on Prkn (Rno)
- Pros1 (protein S (alpha)): marker via orthology, IEA based on Pros1 (Rno)
- Ptgs2: implicated via orthology, IEA based on PTGS2 (Hsa)
- Ptk2: marker via orthology, IEA based on Ptk2 (Rno)
- Ptn: marker via orthology, IEA based on Ptn (Rno)
- Rad50: implicated via orthology, IEA based on Rad50 (Rno)
- Ramp2: marker via orthology, IEA based on Ramp2 (Rno)
- Rbp4: marker via orthology, IEA based on RBP4 (Hsa); IEA based on Rbp4 (Rno)
- Reg3a: marker via orthology, IEA based on REG3A (Hsa)
- Reg3b (regenerating islet-derived 3 beta): marker via orthology, IEA based on REG3A (Hsa)
- Reg3d: marker via orthology, IEA based on REG3A (Hsa)
- Rela: marker via orthology, IEA based on Rela (Rno)
- Reln: marker via orthology, IEA based on RELN (Hsa), Reln (Rno)
- Rgs2: marker via orthology, IEA based on Rgs2 (Rno)
- Rhoa: marker via orthology, IEA based on Rhoa (Rno)
- Rida: implicated via orthology, IEA based on Rida (Rno)
- Rxra: implicated via orthology, IEA based on RXRA (Hsa)
- Selp (selectin, platelet): marker via orthology, IEA based on Selp (Rno)
- Serpina1a: implicated via orthology, IEA based on SERPINA1 (Hsa)
- Serpina1b: implicated via orthology, IEA based on SERPINA1 (Hsa)
- Serpina1c: implicated via orthology, IEA based on SERPINA1 (Hsa)
- Serpina1d: implicated via orthology, IEA based on SERPINA1 (Hsa)
- Serpina1e: implicated via orthology, IEA based on SERPINA1 (Hsa)
- Serpinc1: implicated via orthology, IEA based on SERPINC1 (Hsa)
- Serpine1: implicated via orthology, IEA based on SERPINE1 (Hsa)
- Serpinh1: marker via orthology, IEA based on SERPINH1 (Hsa)
- Skil: marker via orthology, IEA based on Skil (Rno)
- Slc12a3: marker via orthology, IEA based on Slc12a3 (Rno)
- Slc6a4: implicated via orthology, IEA based on SLC6A4 (Hsa)
- Smad1: marker via orthology, IEA based on Smad1 (Rno)
- Smad3: marker via orthology, IEA based on Smad3 (Rno)
- Smad4: marker via orthology, IEA based on Smad4 (Rno)
- Smad7: marker via orthology, IEA based on SMAD7 (Hsa)
- Smo (smoothened, frizzled class receptor): implicated via orthology, IEA based on Smo (Rno)
- Sod2: implicated via orthology, IEA based on SOD2 (Hsa)
- Spag9: implicated via orthology, IEA based on SPAG9 (Hsa)
- Sparc: implicated via orthology, IEA based on Sparc (Rno)
- Spint1: marker via orthology, IEA based on Spint1 (Rno)
- Spp1: implicated via orthology, IEA based on Spp1 (Rno)
- Stat3: implicated via orthology, IEA based on Stat3 (Rno)
- Stat5a: implicated via orthology, IEA based on Stat5a (Rno)
- Tert: marker via orthology, IEA based on Tert (Rno)
- Tfpi: implicated via orthology, IEA based on TFPI (Hsa)
- Tgfb1: marker via orthology, IEA based on Tgfb1 (Rno); IEA based on TGFB1 (Hsa), Tgfb1 (Rno)
- Tgfb2: marker via orthology, IEA based on TGFB2 (Hsa)
- Tgfbr1: marker via orthology, IEA based on Tgfbr1 (Rno) | implicated via orthology, IEA based on TGFBR1 (Hsa), Tgfbr1 (Rno)
- Tgfbr2: implicated via orthology, IEA based on Tgfbr2 (Rno)
- Th (tyrosine hydroxylase): marker via orthology, IEA based on Th (Rno)
- Thbd: marker via orthology, IEA based on Thbd (Rno)
- Thpo: marker via orthology, IEA based on THPO (Hsa)
- Timp1: marker via orthology, IEA based on Timp1 (Rno)
- Tlr2: implicated via orthology, IEA based on Tlr2 (Rno)
- Tlr3: implicated via orthology, IEA based on TLR3 (Hsa)
- Tlr4 (toll-like receptor 4): marker via orthology, IEA based on TLR4 (Hsa), Tlr4 (Rno) | implicated via orthology, IEA based on Tlr4 (Rno)
- Tnf (tumor necrosis factor): marker via orthology, IEA based on Tnf (Rno); IEA based on TNF (Hsa)
- Trf: marker via orthology, IEA based on Tf (Rno)
- Tulp3: implicated via orthology, IEA based on TULP3 (Hsa)
- Utp4: implicated via orthology, IEA based on UTP4 (Sce)
- Vash1: marker via orthology, IEA based on VASH1 (Hsa)
- Vcam1 (vascular cell adhesion molecule 1): marker via orthology, IEA based on Vcam1 (Rno)
- Vdr: implicated via orthology, IEA based on VDR (Hsa)
- Vegfa: marker via orthology, IEA based on VEGFA (Hsa)
- Vegfc: marker via orthology, IEA based on VEGFC (Hsa)
- Vim: marker via orthology, IEA based on Vim (Rno)
- Vwf (Von Willebrand factor): marker via orthology, IEA based on VWF (Hsa), Vwf (Rno)
- Wdr35: marker via orthology, IEA based on Wdr35 (Rno)
- Xrcc1: implicated via orthology, IEA based on XRCC1 (Hsa)

Further genes annotated to more specific terms (54):
Slco1c1 Tg Nr3c1 Slc30a10 Gabrg2 Hamp2 Slco1a1 Abcc2 Abca1 Dnase1 Serpinf1 Polg Tlr9 Alppl2 Rps6kb1 Cdkn1a Cd68 Il4 Il12a Alpi Cenpb Ca1 Rock2 Actg2 Il10ra
Ca2 Aldh2 Map3k14 Zc3h12a Foxp3 Hamp Aqp4 Ppargc1a Akp3 C3 Cd14 Ddr1 Cnp Fabp2 Mmp9 Hhip Ren1 Pde5a Sell Stat4 Lbr Alpl Nr1d1 Nup62 Ren2
Cyp2e1 Ddr2 Il12rb1 Msn

Disease: liver cirrhosis
Liver disease in which the normal microcirculation, the gross vascular anatomy, and the hepatic architecture have been variably destroyed and altered with fibrous septa surrounding regenerated or regenerating parenchymal nodules.
Identifier: DOID:5082
Synonyms: cirrhosis; cirrhosis of liver; hepatic cirrhoses; Hepatic Cirrhosis; Hepatic Fibrosis; liver cirrhoses
Parent terms: is a liver disease; is a Fibrosis
Child terms with annotated genes: Alpers-Huttenlocher syndrome (2); hypermanganesemia with dystonia 1 (1); primary biliary cholangitis (81); alcoholic liver cirrhosis (29)
